Organism: Saccharomyces cerevisiae S288C
Source: Gene Ontology annotations
Aspect: biological process
Evidence codes: IBA biological aspect of ancestor; IDA direct assay; IMP mutant phenotype

Genes annotated directly (2):
- BIO5 (Bio5p): involved in, IDA PMID:10333520; IMP PMID:10333520
- TPN1 (Tpn1p): involved in, IDA PMID:12649274; IBA

Further genes annotated to more specific terms (9):
NRT1, MCH5, THI72, FEN2, TPC1, VHT1, MCH4, THI7, MTM1

GO term: vitamin transport
The directed movement of vitamins into, out of or within a cell, or between cells, by means of some agent such as a transporter or pore. A vitamin is one of a number of unrelated organic substances that occur in many foods in small amounts and that are necessary in trace amounts for the normal metabolic functioning of the body.
Identifier: GO:0051180
Parent terms: is a transport
Child terms with annotated genes: biotin transport (1); thiamine transport (4); vitamin B6 transport (1); riboflavin transport (2); vitamin transmembrane transport (4)
